GO term: positive regulation of (1->3)-beta-D-glucan biosynthetic process
Species: Candidozyma auris
Database: Gene Ontology annotations
Description: Any process that increases the frequency, rate or extent of the chemical reactions and pathways resulting in the formation of (1->3)-beta-D-glucans.
Identifier: GO:0060635
Synonyms: positive regulation of 1,3-beta-D-glucan biosynthetic process
Parent terms: is a positive regulation of macromolecule biosynthetic process; is a regulation of (1->3)-beta-D-glucan biosynthetic process; is a positive regulation of carbohydrate metabolic process
Regulates: positively regulates (1->3)-beta-D-glucan biosynthetic process
Child terms with annotated genes: positive regulation of regulation of ascospore wall (1->3)-beta-D-glucan biosynthetic process (2)
Aspect: biological process
Evidence codes: IEA electronic annotation

Genes annotated directly (1):
- RHO1 (Rho family GTPase RHO1): acts upstream of or within, IEA

Further genes annotated to more specific terms (1):
B9J08_000510
